Organism: Homo sapiens
Source: Harmonizome dataset HMDB Metabolites of Enzymes
Set type: metabolite
Association: protein-metabolite associations by manual literature curation
Measurement: association by literature curation

Genes (34):
CPT2, PNPLA4, LIPE, PNPLA3, APOB, MOGAT3, MOGAT1, CPT1A, CETP, DGAT1, DGAT2, MOGAT2, P4HB, SLC27A1, CES1, PLB1, MGLL, LIPF, APOA1, LIPC, PNLIPRP2, LIPA, APOA5, PNLIPRP1, APOE,
LPL, MTTP, CPT1B, CEL, PNLIP, APOC3, CD36, APOA4, LIPG

Set: TG(24:0/20:3(5Z,8Z,11Z)/20:4(8Z,11Z,14Z,17Z))
Link: http://www.hmdb.ca/metabolites/HMDB47312
